Disease: Pituitary stalk interruption syndrome
Species: Homo sapiens
Database: DisGeNET, curated associations
UMLS: C4053775
Class: Disease or Syndrome

Associated genes (7):
- GPR161 (G protein-coupled receptor 161): score 0.61; GENOMICS_ENGLAND, ORPHANET; 1 papers
- ROBO1 (roundabout guidance receptor 1): score 0.33; ORPHANET; 1 papers
- HESX1 (HESX homeobox 1): score 0.32; ORPHANET; 1 papers
- PROKR2 (prokineticin receptor 2): score 0.32; ORPHANET; 1 papers
- CDON (cell adhesion associated, oncogene regulated): score 0.31; ORPHANET; 1 papers
- WDR11 (WD repeat domain 11): score 0.31; ORPHANET; 1 papers
- LHX4 (LIM homeobox 4): score 0.31; ORPHANET; 1 papers
